# Stem cells, Epiblast stem cells

Organism: Mus musculus
Source: singleCellBase
Tissue: Epiblast stem cells

Markers, PMID 30118958 (1):
Prc1

Subtypes: Embryonic stem cells
Papers: A single cell transcriptional portrait of embryoid body differentiation and comparison to progenitors of the developing embryo
